CAMK2N2 (Homo sapiens): relations recorded in curated interaction databases

CAMK2N2 interacts with ARHGAP32 (HPRD) [PMID 12531901]; CAMK2A (HPRD) [PMID 9724800]; CAMK2B (HPRD) [PMID 9724800]; CAMK2G (IntAct/BioGRID) [PMID 32707033]; LNX1 (BioGRID) [PMID 22087225].